Organism: Schizosaccharomyces pombe
Source: PomBase single-locus phenotype annotations

Genes whose perturbation gives this phenotype (1):
- mis4 (adherin Mis4): mis4-C-B (amino_acid_deletion_and_mutation, Not assayed or wild type, Chromatin immunoprecipitation experiment) PMID:33176147; mis4-C-A (amino_acid_deletion_and_mutation, Not assayed or wild type, Chromatin immunoprecipitation experiment) PMID:33176147; mis4-C(WT) (partial_amino_acid_deletion, Not assayed or wild type, Chromatin immunoprecipitation experiment) PMID:33176147

Phenotype: normal cohesin complex binding
A molecular function phenotype in which the binding of one protein to a cohesin complex is normal (i.e. indistinguishable from wild type). The protein whose binding to the cohesin complex is assayed may be encoded by the mutated gene, or may be encoded by a different gene.
Identifier: FYPO:0007544
Parent terms: is a normal protein complex binding
